positive regulation of mitotic cell cycle
Caenorhabditis elegans, Gene Ontology annotations

Any process that activates or increases the rate or extent of progression through the mitotic cell cycle.

Identifier: GO:0045931
Synonyms: positive regulation of mitotic cell cycle progression; positive regulation of progression through mitotic cell cycle; up regulation of progression through mitotic cell cycle; up-regulation of progression through mitotic cell cycle; upregulation of progression through mitotic cell cycle
Parent terms: is a regulation of mitotic cell cycle; is a positive regulation of cell cycle
Regulates: positively regulates mitotic cell cycle
Child terms with annotated genes: positive regulation of mitotic cell cycle, embryonic (7); positive regulation of mitotic cell cycle phase transition (17); negative regulation of mitotic DNA damage checkpoint (3)
Aspect: biological process
Evidence codes: IGI genetic interaction; IMP mutant phenotype; NAS non-traceable author statement

Genes annotated directly (7):
- cdc-25.1 (M-phase inducer phosphatase cdc-25.1): involved in, IMP PMID:11847114
- cye-1 (G1/S-specific cyclin-E): involved in, IGI with cdc-14 PMID:15247923
- figl-1 (AAA domain-containing protein;Fidgetin-like protein 1;Spastin/Vps4 C-terminal domain-containing protein): involved in, IMP PMID:17878235
- pph-6 (Serine/threonine-protein phosphatase 6 catalytic subunit): involved in, NAS PMID:20040490
- saps-1 (Serine/threonine-protein phosphatase 6 regulatory subunit): involved in, NAS PMID:20040490
- spat-1 (Protein aurora borealis): involved in, IMP PMID:25753036
- uri-1 (Unconventional prefoldin RPB5 interactor): involved in, IGI with gld-1, gld-2 PMID:16436622; IMP PMID:16436622

Complexes and other annotated entities (1):
- pph-6-saps-1 phosphatase complex: involved in, NAS PMID:20040490

Further genes annotated to more specific terms (25):
- cdc-25.4 (M-phase inducer phosphatase)
- egl-44 (TEA domain-containing protein;Transcription enhancer factor-like protein egl-44)
- cdc-25.2 (M-phase inducer phosphatase;M-phase inducer phosphatase cdc-25.2)
- emb-27 (Cell division cycle protein 16 homolog)
- ubxn-3 (UBX domain-containing protein 3)
- cdk-2 (Cyclin-dependent kinase 2;cyclin-dependent kinase)
- npp-1 (Nucleoporin Nup54 alpha-helical domain-containing protein)
- mat-3 (Cell division cycle protein 23 homolog)
- zyg-1 (putative serine/threonine-protein kinase zyg-1)
- gfi-3 (Protein gfi-3)
- such-1 (Suppressor of spindle checkpoint defect 1)
- szy-20 (SUZ domain-containing protein;Suppressor of zyg-1 protein 20)
- polh-1 (DNA polymerase eta)
- apc-11 (Anaphase-promoting complex subunit 11)
- egl-46 (Transcription factor egl-46)
- smk-1 (Serine/threonine-protein phosphatase 4 regulatory subunit 3-like central domain-containing protein)
- cyb-3 (G2/mitotic-specific cyclin-B3)
- gei-17 (E3 SUMO-protein ligase gei-17)
- knl-1 (Outer kinetochore KNL1 complex subunit knl-1)
- cyd-1 (G1/S-specific cyclin-D)
- cdc-25.3 (M-phase inducer phosphatase cdc-25.3)
- cdk-4 (Cyclin-dependent kinase 4 homolog)
- spd-5 (Spindle-defective protein 5)
- atx-2 (Ataxin-2 homolog;Sm domain-containing protein)
- cdc-48.1 (Transitional endoplasmic reticulum ATPase homolog 1)
